# embryonic aortic cardioblast

Organism: Drosophila melanogaster
Source: Alliance of Genome Resources curated wild-type expression

Cardioblast which is the precursor of cardial cells of the aorta in the anterior dorsal vessel. These cells become distinct from heart cardioblasts during stage 14: they remain small and cuboidal while the heart cardioblasts enlarge and elongate to become columnar.

Genes expressed here (4):
- NetB (Netrin-B): (embryonic stage 16, RNA in situ) PMID:26840059
- Ih (I[[h]] channel): (embryonic stage 16, immunohistochemistry) PMID:16284119
- Ubx (Ultrabithorax): (embryonic stage, immunohistochemistry) PMID:12223408
- mthl5 (methuselah-like 5): (embryonic stage 14, RNA in situ) PMID:26994946; (embryonic stage 16, RNA in situ) PMID:26994946; 2 more

Further genes annotated to more specific terms (1):
- Tg (Transglutaminase)

Identifier: FBbt:00007323
Synonyms: embryonic anterior cardioblast
Parent terms: is a embryonic cardioblast
Child terms with annotated genes: embryonic cardiac outflow tract cardioblast (1)
